Organism: Homo sapiens
Source: Rat Genome Database Pathway Ontology annotations
Evidence codes: TAS traceable author statement

Genes annotated directly (6):
- BDNF (brain derived neurotrophic factor): TAS PMID:23670594
- FRS2 (fibroblast growth factor receptor substrate 2): TAS PMID:23670594
- GRB2 (growth factor receptor bound protein 2): TAS PMID:23670594
- NTRK2 (neurotrophic receptor tyrosine kinase 2): TAS PMID:23670594
- SHC1 (SHC adaptor protein 1): TAS PMID:23670594
- TIAM1 (TIAM Rac1 associated GEF 1): TAS PMID:23670594

Pathway: brain-derived neurotrophic factor signaling pathway
The brain-derived neurotrophic factor (BDNF) signaling pathway plays important roles in the growth, differentiation and survival of neurons, particularly the striatal neurons. BDNF signals via the tropomyosin-related kinase receptor type B (TrkB) to activate PKC, PI3K-AKT and MAPK/ERK intracellular pathways. Impaired BDNF signaling contributes to the pathogenesis of conditions such as Huntington Disease (HD) and psychiatric disorders. Upregulation, on the other hand, is associated with several malignancies.
Identifier: PW:0000572
Parent terms: is a neurotrophic factor signaling pathway
